microRNA set: chr14 54616677 54643110
Species: Mus musculus
Database: miEAA, miRBase Cluster precursor

microRNAs (2):
- mmu-mir-686
- mmu-mir-6948
